microRNA set: histone reader activity (GO:0140566)
Species: Homo sapiens
Database: miEAA, GO Annotations indirect mature

microRNAs (76):
hsa-miR-6511a-5p, hsa-miR-4635, hsa-miR-548z, hsa-miR-1306-5p, hsa-miR-548d-3p, hsa-miR-3613-3p, hsa-miR-6832-3p, hsa-miR-183-5p, hsa-miR-4722-3p, hsa-miR-3148, hsa-miR-450b-5p, hsa-miR-557, hsa-miR-455-3p, hsa-miR-6747-3p, hsa-miR-940, hsa-miR-497-5p, hsa-miR-211-5p, hsa-miR-6808-5p, hsa-miR-615-3p, hsa-miR-449c-5p, hsa-miR-8052, hsa-miR-1-3p, hsa-miR-128-3p, hsa-miR-3680-3p, hsa-miR-6893-5p,
hsa-miR-329-3p, hsa-miR-122-5p, hsa-miR-623, hsa-miR-4495, hsa-let-7b-5p, hsa-miR-1228-3p, hsa-miR-18a-3p, hsa-miR-1203, hsa-miR-4423-3p, hsa-miR-26b-5p, hsa-miR-365a-5p, hsa-miR-8485, hsa-miR-155-5p, hsa-miR-6731-3p, hsa-miR-3199, hsa-miR-186-5p, hsa-miR-362-3p, hsa-let-7g-5p, hsa-miR-484, hsa-miR-548bb-3p, hsa-miR-873-5p, hsa-miR-1910-3p, hsa-miR-200b-3p, hsa-miR-34b-5p, hsa-miR-380-3p,
hsa-miR-200c-3p, hsa-miR-2682-5p, hsa-miR-379-3p, hsa-miR-5006-3p, hsa-miR-4474-5p, hsa-miR-5585-3p, hsa-miR-320a-3p, hsa-miR-125a-5p, hsa-miR-548ac, hsa-miR-548h-3p, hsa-miR-507, hsa-miR-3938, hsa-miR-92a-3p, hsa-miR-544a, hsa-miR-4755-5p, hsa-miR-221-3p, hsa-miR-6727-3p, hsa-miR-365b-5p, hsa-miR-218-5p, hsa-miR-2110, hsa-miR-548as-3p, hsa-miR-429, hsa-miR-204-5p, hsa-miR-877-3p, hsa-miR-16-5p,
hsa-miR-411-3p
